cell-cell contact zone
Danio rerio, Gene Ontology annotations

Extended zone of intimate apposition between two cells containing one or more types of intercellular junctions, e.g., the intercalated disk of muscle.

Identifier: GO:0044291
Synonyms: cell cell contact zone
Parent terms: is a cell-cell junction
Child terms with annotated genes: intercalated disc (13)
Aspect: cellular component
Evidence codes: IBA biological aspect of ancestor

Genes annotated directly (3):
- ajap1 (adherens junctions associated protein 1): is active in, IBA
- bloc1s6 (biogenesis of lysosomal organelles complex 1 subunit 6): is active in, IBA
- jam3b (junctional adhesion molecule 3b): is active in, IBA

Further genes annotated to more specific terms (13):
gja1b cxadr fermt2 pkp2 dspa jupb xirp1 lims1 kcna5 dspb jupa cdh2 ctnnb1
